Organism: Canis lupus familiaris
Source: Gene Ontology annotations
Aspect: molecular function
Evidence codes: IBA biological aspect of ancestor; IEA electronic annotation; ISS sequence or structural similarity

Genes annotated directly (3):
- ACKR3: enables, ISS; IEA
- CD36 (CD36 molecule): enables, IBA; IEA
- SSC5D: enables, IBA; IEA

Genes annotated directly: enables, IEA (10):
STAB1, PRG4, COLEC12, SCARB1, ACKR4, ENDOU, VTN, ENPP1, ENPP2, STAB2

Genes annotated directly: enables, IBA (7):
CD163, LOC611565, MEGF6, SCARA5, SCART1, CD6, SSC4D

Genes annotated directly: enables, IEA; IBA (5):
SCARF1, SCARB2, SCARF2, MSR1, CXCL16

GO term: scavenger receptor activity
Combining with any modified low-density lipoprotein (LDL) or other polyanionic ligand and delivering the ligand into the cell via endocytosis. Ligands include acetylated and oxidized LDL, Gram-positive and Gram-negative bacteria, apoptotic cells, amyloid-beta fibrils, and advanced glycation end products (AGEs).
Identifier: GO:0005044
Parent terms: is a cargo receptor activity
